# positive regulation of shelterin complex assembly

Organism: Gallus gallus
Source: Gene Ontology annotations
Aspect: biological process
Evidence codes: IEA electronic annotation

Any process that activates or increases the frequency, rate or extent of shelterin complex assembly.

Genes annotated directly (1):
- TERF1 (telomeric repeat binding factor 1): involved in, IEA

Identifier: GO:1904792
Synonyms: positive regulation of Pot1 complex assembly; positive regulation of Pot1-Tpz1 complex assembly; positive regulation of shelterin complex formation; positive regulation of telosome assembly; up regulation of Pot1 complex assembly; up regulation of Pot1-Tpz1 complex assembly
Parent terms: is a positive regulation of protein-containing complex assembly; is a regulation of shelterin complex assembly
Regulates: positively regulates shelterin complex assembly
